Organism: Mus musculus (genes given as human orthologs)
Source: Harmonizome dataset ChEA Transcription Factor Binding Site Profiles
Set type: transcription factor binding site profile
Association: gene-transcription factor binding site profile associations from low-throughput or high-throughput transcription factor functional studies
Measurement: association by data aggregation

Genes (996):
AAK1, AARD, ABCA6, ABHD16A, ABI3, ACIN1, ACSM2A, ACTRT3, ACVR2A, ACYP1, ACYP2, ADAM1A, ADCY1, ADGRF3, ADH7, AHSG, AKAP10, AKIRIN2, AKR1D1, ALCAM, ALG2, ALKBH5, ALOX12P2, ALPI, AMPD3,
ANAPC10, ANGPTL7, ANKMY2, ANKRD23, AP3B1, APTX, ARG1, ARG2, ARHGAP23, ARHGAP25, ARHGAP28, ARID5B, ARL11, ARMC1, ARMH4, ARPP19, ARRDC2, ARX, ASAP1, ASB2, ASH2L, ASS1, ATG7, ATP1A3, ATP1B1,
ATP5F1A, ATP6V1D, AUP1, BAG1, BARD1, BATF2, BATF3, BAX, BAZ2B, BCL2L11, BEST2, BET1, BHLHA9, BIRC5, BLMH, BLOC1S6, BMP7, BOC, BORCS5, BORCS7, BPIFB2, BRD4, BRS3, BTG4, BTLA,
BUB1B, C10orf88, C11orf97, C16orf90, C1QTNF2, C1QTNF7, C2CD3, C3orf52, CABS1, CACNA1A, CACNA1F, CACNA2D1, CACNB3, CALM2, CALU, CAPRIN1, CARM1, CASK, CASQ2, CATSPER3, CATSPERT, CBLN1, CBLN2, CBX1, CBX6,
CCDC106, CCDC110, CCDC159, CCDC177, CCDC22, CCDC69, CCDC91, CCK, CCN1, CCNL2, CCR4, CCRL2, CD200R1, CD2AP, CD53, CDC16, CDH12, CDK19, CDK2AP2, CDK8, CDK9, CDYL2, CELSR3, CENATAC, CENPH,
CEP295, CEP83, CES2, CES3, CES4A, CGA, CHAF1A, CHIC1, CHMP1A, CHMP2B, CHP1, CHRAC1, CHRNA1, CHRNB4, CIAPIN1, CIMIP2B, CIPC, CIT, CITED2, CIZ1, CLASP2, CLCA2, CLCA3P, CLCC1, CLCN1,
CLDN14, CLEC2D, CLIC4, CLK1, CLK2, CMKLR2, CMTR1, CNGB3, CNIH4, CNKSR2, CNNM4, CNR2, COL23A1, COL24A1, COL25A1, COL3A1, COPS7A, COX16, COX7C, COX8BP, CRABP1, CREB3L2, CREB3L3, CREG2, CRYGA,
CS, CSDE1, CSGALNACT2, CSMD1, CSRNP3, CST11, CSTF2T, CSTF3, CTNND1, CTR9, CTRB1, CTRL, CTSE, CUL1, CUL4A, CUX1, CWF19L2, CYCS, CYFIP1, CYP2B6, CYTH3, DACH1, DAG1, DCLK3, DCPH1,
DCPS, DCUN1D5, DDB1, DDHD1, DDIT4L, DDX39B, DDX52, DDX59, DEPDC1, DGAT2, DHRS9, DIAPH3, DICER1, DKC1, DLAT, DLGAP1, DLGAP5, DMBT1, DMGDH, DMRTA1, DNAAF11, DNAJC18, DNM1, DNMBP, DOCK8,
DOLPP1, DPH6, DPPA4, DRAM1, DRC11, DRC5, DTNA, DTNB, DUSP16, DUSP6, EBF2, EBP, ECHDC1, EDA2R, EDIL3, EDNRA, EDNRB, EEF1B2, EEF2K, EFNB2, EIF1AX, EIF3A, EIPR1, ELAC1, ELAVL4,
ELFN1, ELK3, ELMOD1, ELOVL6, ENOPH1, ENPP2, ENTPD7, EPHA6, EPSTI1, ERCC6L2, ERG28, ERMN, ESR1, ETV1, ETV2, ETV5, EXOSC9, EYA1, EZH2, FAHD1, FAM117B, FAM219A, FAM234B, FAM3A, FAM8A1,
FAR2, FBXL12, FBXL13, FBXL4, FBXO39, FCHSD2, FECH, FFAR1, FFAR3, FGF1, FGGY, FLT1, FMO2, FNBP1L, FOXC1, FOXN2, FOXN3, FUT8, FXYD2, FXYD7, GABRA4, GABRG1, GABRQ, GAD1, GALC,
GARNL3, GATA3, GATB, GCC2, GCSH, GDAP1L1, GDPD1, GDPD3, GEM, GGA1, GGN, GJB6, GJD4, GKN1, GLA, GLRA2, GLYR1, GMIP, GMPS, GNAI1, GNAL, GNE, GNGT1, GOT1L1, GPATCH2,
GPBP1, GPC6, GPHN, GPM6A, GPR137C, GPR176, GPR21, GPR22, GPR50, GPR65, GPR85, GRAMD1A, GRM3, GSK3B, GTF3C3, GTF3C4, GUCY1A1, GUCY2C, H2AC4, H2BC21, H3C10, H3C3, H4C8, HABP2, HAS1,
HAUS4, HAVCR2, HDAC3, HDAC8, HECTD2, HEPACAM2, HESX1, HIF1AN, HINT1, HJV, HLA-A, HLA-DOB, HLA-DRB5, HMGN3, HNRNPC, HOXA2, HOXD1, HOXD10, HPCAL1, HRG, HSD17B3, HSFY2, HTR1A, HTR1B, HYI,
HYOU1, IFI16, IFNA14, IGF2BP3, IGSF9, IL12B, IL22RA2, IL3, IMPG1, INA, INHBA, INHBB, INTS14, INTS8, INVS, IRAG2, IRX3, ISG15, ISL1, ISLR2, JAK1, JPH3, JPH4, KBTBD2, KCNIP4,
KCNMB4, KCNN1, KCNU1, KCNV2, KCTD13, KCTD4, KCTD8, KDM6A, KEL, KHDC4, KIAA0513, KIF20A, KIF27, KLF6, KLHDC2, KLHL15, KLK9, KRT25, KRTAP6-1, L3MBTL2, LAMTOR3, LANCL2, LAPTM4A, LARGE1, LDB2,
LDHB, LEP, LEPROTL1, LETM2, LGALS3, LGTN, LIPC, LIPK, LMNB1, LMOD2, LNPEP, LOC100505478, LOC152586, LPL, LPP, LRBA, LRP6, LRRC43, LRRN1, LRRTM2, LSG1, LSM11, LY6H, LZTS3, MAFK,
MAGEE1, MAGOH, MALT1, MAML3, MANSC1, MAP10, MAP2K2, MAP7D1, MAPK3, MAPK4, MAPK8, MAPK8IP3, MAPK9, MAPKAPK2, MARS1, MARVELD1, MAST1, MAT2B, MATR3, MBD3L1, MBTD1, MCPH1, MDP1, MED26, MED6,
MED7, MEDAG, MEP1B, MESP2, MEST, METTL23, MFN2, MFSD6, MIEF1, MIIP, MIMS1, MIP, MKS1, MMAA, MOAP1, MOB3B, MORC1, MOXD1, MPC2, MPP1, MPZ, MPZL2, MRGPRX2, MRPL11, MRPL38,
MRPS10, MS4A1, MS4A13, MSANTD4, MSRB3, MTERF1, MTHFD1, MTMR2, MTPN, MTUS1, MYBPC1, MYH2, MYL4, MYNN, MYOM2, NAA50, NAALAD2, NACA, NALCN, NAMPT, NAP1L2, NAP1L4, NAP1L5, NCAM1, NDUFA2,
NDUFA8, NDUFAF5, NDUFB8, NEDD1, NEDD8, NEGR1, NEK3, NEMF, NEUROD6, NFAT5, NFE2L3, NFIA, NFIL3, NFKBIE, NGRN, NHERF4, NID1, NIN, NMI, NOC4L, NOP10, NOTCH2, NPFFR2, NPLOC4, NPPA,
NPR1, NPTN, NPY6RP, NR1I2, NR2F1, NRN1, NRP2, NSG1, NTN4, NTNG1, NTRK2, NUAK1, NUB1, NUP210, NUTM1, OLFM4, OPA3, OR10C1, OR11A1, OR12D3, OR13C8, OR1L8, OR2AG1, OR2B2, OR4C16,
OR4E2, OR4L1, OR4N2, OR51B2, OR51M1, OR5A1, OR5C1, OR6C2, OR8D1, OR9G1, ORC4, OSBPL11, OSBPL5, OSBPL6, OTOP3, OVGP1, OVOL2, OXGR1, P2RY13, P4HA1, PACS1, PAIP2, PAK3, PANK1, PANX1,
PAQR3, PAQR5, PAQR7, PASK, PAX5, PCDH20, PCDHA2, PCDHB11, PCDHB14, PCDHB16, PCDHGC3, PCLAF, PCLO, PDC, PDCD10, PDE5A, PDHA1, PDHX, PDIA4, PDP2, PDXP, PDZD9, PGAM1, PGAM5, PGC,
PHEX, PHKG2, PI16, PIGA, PIGC, PIGP, PIK3IP1, PIK3R1, PIK3R2, PIM1, PIP4P2, PITPNC1, PITPNM2, PITX2, PKDREJ, PKIG, PKLR, PLA2G10, PLA2G4A, PLAC1, PLAG1, PLCB3, PLK2, PLPP3, PLPPR1,
PLXNA2, PMCH, PMP2, PNMA3, PNRC2, POLR1D, POLR1H, PON2, POU2F1, POU3F2, PPFIBP1, PPIL4, PPP1R10, PPP1R14B, PPP1R1B, PPP1R7, PPTC7, PPY, PRCP, PRDM8, PRIMA1, PRKAA1, PRKAB1, PROKR2, PROP1,
PRPF6, PRR3, PRRC2A, PRSS2, PRXL2A, PSD3, PSEN1, PSMA3, PSMD12, PSMD6, PSME4, PSMG3, PSTK, PTCH1, PTDSS2, PTGFRN, PTP4A1, PTPRJ, PTTG1, PTTG1IP, PURG, PUS3, PWP2, QKI, QTRT2,
RAB17, RAB28, RAB30, RAB9B, RABGAP1, RADX, RAPGEF4, RASGRF1, RASGRP3, RBBP6, RBFOX1, RBM26, RBM7, RDH5, REL, REPS2, RETREG3, REV3L, RFC4, RGS4, RHOD, RHOJ, RHOT2, RHPN2, RIDA,
RIGI, RILPL1, RITA1, RLN1, RNASET2, RNF130, RNF144B, RNF17, RNF24, RNF25, ROBO2, ROBO4, RP2, RPA2, RPA3, RPE, RPGR, RPGRIP1, RPL10, RPL21, RPL27, RPL31, RPL7L1, RPS6KA3, RPSA,
RRAS2, RRH, RRP15, RSPH1, RTBDN, RTL4, RTL8B, SARAF, SARDH, SCAF11, SCFD1, SCGN, SCML2, SCN2B, SCN3B, SCN7A, SDCCAG8, SDK1, SEL1L3, SELP, SEMA3A, SEMA4F, SEMA6D, SEPSECS, SERPINA12,
SERPINC1, SERTAD4, SF1, SFRP5, SFXN4, SGO2, SH3GL1, SH3YL1, SHISA3, SHISA5, SHTN1, SIAE, SIAH2, SIRT5, SLC10A2, SLC12A2, SLC12A9, SLC13A3, SLC14A1, SLC16A13, SLC17A1, SLC17A9, SLC24A1, SLC25A36, SLC2A3,
SLC33A1, SLC35E2B, SLC38A12, SLC39A10, SLC39A12, SLC41A1, SLC45A1, SLC4A1AP, SLC4A3, SLC5A12, SLC7A14, SLCO2A1, SLTM, SLU7, SMARCA1, SMARCD3, SMC5, SMN1, SMPDL3B, SMURF1, SNAI3, SNRPA, SNU13, SNX18, SOX17,
SOX5, SPAG9, SPATA1, SPATA17, SPECC1, SPESP1, SPIDR, SPMAP2L, SPSB3, SRBD1, SRI, SRL, SRSF10, SRY, SS18L2, SSB, SSU72, ST3GAL1, ST3GAL6, STAM, STEAP1, STX7, STXBP3, SUMF1, SUV39H1,
SUV39H2, SV2A, SYCN, SYNRG, SYTL2, SYTL5, TAAR5, TAC1, TAF13, TAF15, TAF6, TANK, TAS2R31, TAS2R39, TAS2R60, TBC1D15, TBC1D19, TBC1D23, TBX20, TBX22, TCEAL9, TCF12, TCF4, TCFL5, TCIM,
TDP1, TDRD1, TDRD3, TECTA, TECTB, TENM1, TERT, TFAP2B, TFAP2D, THAP12, THBS2, THRSP, TIMCC, TIMM29, TKT, TLK1, TLR9, TM2D1, TM2D3, TMED2, TMEM125, TMEM126B, TMEM140, TMEM151B, TMEM167B,
TMEM177, TMEM184C, TMEM215, TMEM239, TMEM38B, TMEM65, TMPRSS13, TNFRSF11B, TNKS, TNNC1, TNPO1, TNRC18, TPBG, TPK1, TPPP, TRAF3IP3, TRAM1L1, TRAPPC13, TRAPPC3, TRARG1, TRIAP1, TRIB2, TRIM28, TRIM31, TRIM69,
TRIML1, TRMT1L, TRMT44, TSLIG3C, TSN, TSPAN10, TSPAN13, TTC28, TTC39A, TWF1, TWIST1, TXLNG, U2AF2, UBA6, UBASH3B, UBB, UBE2F, UBE2J2, UBL7, UBTD2, UFM1, UGT1A1, UGT2B7, ULK1, UMPS,
UNC50, UQCC2, USF1, USPL1, VGLL1, VIL1, VIP, VMA22, VN1R1, VPS11, VPS26A, VPS26B, VPS37B, VPS54, VSIR, VSTM5, VWA3B, WASF1, WBP1, WDR18, WFDC12, XCR1, XIRP2, XRN2, YWHAE,
YWHAH, ZBTB18, ZBTB5, ZC2HC1C, ZC3H11A, ZCCHC13, ZFAND5, ZFP36, ZFP36L1, ZFP90, ZNF148, ZNF189, ZNF248, ZNF366, ZNF445, ZNF512, ZNF521, ZNF770, ZNRF2, ZRANB1, ZSWIM2

Gene list: FOXP2-21765815-NEURO2A-MOUSE
Study: PMID:21765815
